# regulation of transcription regulatory region DNA binding

Organism: Homo sapiens
Source: Harmonizome dataset GO Biological Process Annotations 2025
Set type: biological process
Association: gene-biological process associations from curated gene annotations
Measurement: association by literature curation

Any process that modulates the frequency, rate or extent of transcription regulatory region DNA binding. (Gene Ontology, GO_2000677)

Genes (22):
- DOT1L (DOT1 like histone lysine methyltransferase)
- GATA1 (GATA binding protein 1)
- GATA3 (GATA binding protein 3)
- H1-0 (H1.0 linker histone)
- HAND2 (heart and neural crest derivatives expressed 2)
- HEY2 (hes related family bHLH transcription factor with YRPW motif 2)
- IGF1 (insulin like growth factor 1)
- MAD2L2 (mitotic arrest deficient 2 like 2)
- NEUROD1 (neuronal differentiation 1)
- NIBAN2 (niban apoptosis regulator 2)
- NSD1 (nuclear receptor binding SET domain protein 1)
- POU4F1 (POU class 4 homeobox 1)
- POU4F2 (POU class 4 homeobox 2)
- RB1 (RB transcriptional corepressor 1)
- RNF220 (ring finger protein 220)
- SOX11 (SRY-box transcription factor 11)
- TRAF6 (TNF receptor associated factor 6)
- TRIM6-TRIM34 (TRIM6-TRIM34 readthrough)
- TWIST1 (twist family bHLH transcription factor 1)
- ZBTB7A (zinc finger and BTB domain containing 7A)
- ZC4H2 (zinc finger C4H2-type containing)
- ZNF675 (zinc finger protein 675)

Link: http://amigo.geneontology.org/amigo/term/GO:2000677
